Organism: Danio rerio
Source: FishEnrichr library GO Biological Process GeneRIF Predicted zscore
Set type: genes predicted for the term from their co-expression with genes already linked to it

Genes (119):
acvr1l ahctf1 ajuba anln arf1 aspm asz1 aurka aurkb avd axin1 bmb bmp15 brca2 buc ca15b cad caprin2 ccnb1 ccnb2 ccne1 cdc25b cdh1 cdk2 cdt1
chd7 chd8 cnot8 cnp ctcf ctnna1 ctnnb2 ctsba cyp11a1.1 ddx39ab dnmt1 dtl dvl2 elavl1a elavl2 epb41l5 epcam esco2 ezh2 fgfr1a gdf3 gspt1l hcfc1a hdac1 hells
hmmr ippk irag2 jmjd6 kif11 llgl1 lmo7b lnx2b med24 metap2b micall2a micall2b mid1ip1l mkks mthfd1b myh9a mylipa nanog ncapd2 ncaph nolc1 nucleolin nusap1 pak4 pard6gb
pcna pip5k1aa piwil2 plk1 plxnb2a.1 pou5f3 prmt6 prpf8 rab8a rac1a racgap1 rad21a rarab rbpja ror2 ruvbl1 ruvbl2 ryk sall4 sass6 slc16a3b slc25a25a smad5 smarca4a smyd5
snai1a snu13b sox11b sox19b ssrp1a tbp tdgf1 tjp3 tmprss4a tnpo2a top2a tor1 ttk uhrf1 unga vangl2 wee1 wnt8a znf574

Set: microtubule cytoskeleton organization (GO:0000226)
